Organism: Rattus norvegicus
Source: Rat Genome Database disease ontology annotations
Evidence codes: ISO sequence orthology

Genes annotated directly (3):
- Aldh18a1 (aldehyde dehydrogenase 18 family, member A1): ISO from CTD
- Eln (elastin): ISO from CTD; ISO from ClinVar PMID:10942104
- Fbln5 (fibulin 5): ISO from CTD; ISO from ClinVar PMID:16374472

Disease: autosomal dominant cutis laxa
A cutis laxa characterized by autosomal dominant inheritance of skin that is loose, hanging, wrinkled and lacking in elasticity.
Identifier: DOID:0070142
Synonyms: ADCL; dominant cutis laxa
Parent terms: is a autosomal dominant disease; is a cutis laxa
Child terms with annotated genes: autosomal dominant cutis laxa 1 (1); autosomal dominant cutis laxa 3 (1); autosomal dominant cutis laxa 2 (1)
